late endosome to vacuole transport (GO:0045324)
Saccharomyces cerevisiae, YeastEnrichr library GO Biological Process 2018

Set type: genes annotated to a Gene Ontology biological process

Genes (37):
VTA1, VPS27, SEC28, SNF7, VPS21, SEC27, VPS38, DID2, VPS8, VPS9, VPS13, ENT5, OSH7, VPS20, MUK1, VPS16, ATG18, VPS15, VPS24, HSE1, ELO3, PEP3, PKH2, IST1, RSP5,
ENT3, VPS60, VPS68, ELO2, YPT52, VPS30, DID4, VPS55, VPS4, STP22, PKH1, PEP5
